Thyrotropin receptor (TSHR)
Therapeutic Target Database, successful target

Gene: TSHR
Synonyms: Thyroid stimulating hormone receptor; TSHR; TSH-R; TSH receptor
Class: GPCR rhodopsin
Function: Receptor for thyrothropin. Plays a central role in controlling thyroid cell metabolism. The activity of this receptor is mediated by G proteins which activate adenylate cyclase. Also acts as a receptor for thyrostimulin (gpa2+gpb5).

Drugs by highest clinical status
Approved: Thyrotropin (modulator); Thyrotropin Alfa (binder)
Investigative: Recombinant TSH superagonists (agonist)
